Pfam Domains 2019
Organism: Caenorhabditis elegans
Source: WormEnrichr
Each entry lists genes whose proteins contain a domain or belong to a family.

## Pyr redox 2
Genes: gsr-1, trxr-1, trxr-2, dld-1, dpyd-1

## Reprolysin
Genes: mig-17, adt-1, adt-2, gon-1, unc-71

## Rhodanese
Genes: cdc-25.1, moc-3, cdc-25.2, cdc-25.3, mpst-1, mpst-4, vhp-1

## Ricin B lectin
Genes: gly-9, gly-6, gly-7, gly-11, gly-4, gly-5, gly-3, gly-10

## SH3 2
Genes: dlg-1, ark-1, vav-1, ced-2, lin-2, sid-3

## SMC N
Genes: dpy-27, him-1, smc-6, smc-5, smc-4, smc-3, smcl-1, mix-1

## SMC hinge
Genes: dpy-27, him-1, smc-4, smc-3, mix-1

## ThiF
Genes: aos-1, moc-3, uba-5, uba-2, rfl-1, ula-1

## Thioredoxin
Genes: pdi-2, png-1, pdi-1, txdc-9, erp-44.2, pdi-6, trx-1, trx-2

## Tubulin
Genes: tba-2, tbb-2, tbb-4, mec-7, tbg-1, tba-8, mec-12

## Tubulin C
Genes: tba-2, tbb-2, tbb-4, mec-7, tbg-1, tba-8, mec-12

## VWA
Genes: clec-160, unc-36, dig-1, mup-4, mua-3, irg-7

## cNMP binding
Genes: kin-2, tax-4, epac-1, unc-103, egl-4

## ubiquitin
Genes: ubq-2, ubq-1, ned-8, art-1, ubql-1, rps-27A

## zf-CCHC
Genes: lin-28, glh-3, glh-4, glh-1, glh-2

## zf-RING 2
Genes: rnf-121, plr-1, rpy-1, rpm-1, hrdl-1, sel-11, brap-2

## zf-Tim10 DDP
Genes: ddp-1, tin-9.1, tin-13, tin-9.2, tin-10

